GO term: phospholipid metabolic process
Species: Candida dubliniensis CD36
Database: Gene Ontology annotations
Description: The chemical reactions and pathways involving phospholipids, any lipid containing phosphoric acid as a mono- or diester.
Identifier: GO:0006644
Synonyms: phospholipid metabolism
Parent terms: is a lipid metabolic process; is a organophosphate metabolic process
Child terms with annotated genes: glycerophospholipid metabolic process (17); inositol phosphoceramide metabolic process (2); phospholipid biosynthetic process (20); phospholipid catabolic process (6); isopentenyl diphosphate metabolic process (2)
Aspect: biological process
Evidence codes: IEA electronic annotation

Genes annotated directly: acts upstream of or within, IEA (5):
- CD36_10960 (phosphatase PAP2 family protein)
- CD36_60180 (uncharacterized protein)
- CHO2 (phosphatidylethanolamine N-methyltransferase)
- DPP1 (Dpp1p)
- TAZ1 (lysophosphatidylcholine acyltransferase)

Further genes annotated to more specific terms (31):
- CD36_00110 (cardiolipin synthase)
- CD36_04900 (uncharacterized protein)
- CD36_22490 (phosphatidylinositol-3-/phosphoinositide 5-phosphatase)
- CD36_44870 (CDP-diacylglycerol--inositol 3-phosphatidyltransferase)
- CD36_53210 (uncharacterized protein)
- CD36_54810 (uncharacterized protein)
- CD36_72380 (bifunctional diacylglycerol cholinephosphotransferase/ethanolaminephosphotransferase)
- CD36_80430 (uncharacterized protein)
- CHO1 (CDP-diacylglycerol-serine O-phosphatidyltransferase)
- FAB1 (1-phosphatidylinositol-3-phosphate 5-kinase)
- HAL21 (putative 3'(2'),5 bisphosphonucleoside 3'(2')-phosphohydrolase)
- HAL22 (Hal22p)
- HMG1 (hydroxymethylglutaryl-CoA reductase (NADPH))
- INO1 (inositol-3-phosphate synthase)
- MSS4 (1-phosphatidylinositol-4-phosphate 5-kinase)
- MVD (diphosphomevalonate decarboxylase)
- PLB1 (Plb1p)
- PLB2 (Plb2p)
- PLB3 (lysophospholipase)
- PLB4.5 (Plb4.5p)
- PLB5 (Plb5p)
- PLD1 (phospholipase D)
- PSD1 (phosphatidylserine decarboxylase 1)
- PSD2 (phosphatidylserine decarboxylase 2)
- PTH1 (putative phosphatidate cytidylyltransferase)
- SCS7 (fatty acid alpha-hydroxylase)
- SLC1 (1-acylglycerol-3-phosphate O-acyltransferase)
- SPO1 (putative carboxylic ester hydrolase)
- SPT14 (phosphatidylinositol N-acetylglucosaminyltransferase)
- SUR2 (sphingosine hydroxylase)
- VPS34 (phosphatidylinositol 3-kinase)
